Organism: Homo sapiens
Source: Probes & Drugs

Targets (9):
- ALDH1A1 (aldehyde dehydrogenase 1 family member A1): biochemical pActivity 4.55
- MAPK1 (mitogen-activated protein kinase 1): biochemical pActivity 6.1
- CYP3A4 (cytochrome P450 family 3 subfamily A member 4): biochemical pActivity 5.2
- FFP: biochemical pActivity 4.55
- KDM4E (lysine demethylase 4E): biochemical pActivity 4.45
- HPGD (15-hydroxyprostaglandin dehydrogenase): biochemical pActivity 4.6
- MAPT (microtubule associated protein tau): biochemical pActivity 4.95
- LMNA (lamin A/C): biochemical pActivity 5.55
- RORC (RAR related orphan receptor C): biochemical pActivity 6.2

Compound: ROTENONE
